Organism: Homo sapiens
Source: Enrichr library ARCHS4 TFs Coexp
Set type: genes whose expression correlates most with the named gene across public RNA-seq samples
Resource: http://amp.pharm.mssm.edu/archs4

Genes (299):
ABCA7, ABHD17A, ACADVL, ACAP3, ACIN1, ADD1, AKAP17A, AKT1, ANAPC2, ANKRD52, AP3D1, APH1A, ARFGAP1, ARHGAP4, ARHGDIA, ARHGEF2, ASXL1, ATG2A, ATN1, ATP13A1, ATXN2L, ATXN7L3, AXIN1, B4GALNT4, BAG6,
BAZ2A, BOP1, BRD2, BSG, BTBD2, CABIN1, CAPN15, CARM1, CCAR2, CDC34, CDC37, CDK16, CENPT, CHD3, CHERP, CHTF18, CIC, CIZ1, CLASRP, CLCN7, CLPTM1, CLUH, CMTR1, CNOT3, CPSF1,
CPSF7, CRTC2, CSK, CSNK1D, CSNK1G2, CUL9, DAZAP1, DCAF15, DDX17, DDX39B, DENND4B, DGKZ, DHX34, DHX38, DNAJB2, DNM2, DOT1L, DPP7, DUS1L, DVL1, EDC4, EEF2, EGLN2, EHBP1L1, EML3,
ENGASE, ERF, FAM193B, FAM53B, FASTK, FBRS, FBRSL1, FBXL19, FUS, FZR1, GAA, GAK, GANAB, GBF1, GCN1, GGA3, GGT7, GIGYF1, GLYR1, GNB2, GRINA, GRK2, GSK3A, GTF3C1, GTPBP1,
GTPBP6, H1-10, HCFC1, HDAC10, HDAC5, HDAC7, HGS, HIRA, HNRNPL, HNRNPUL1, HNRNPUL2-BSCL2, ILF3, INO80E, INPPL1, INTS1, INTS11, IRF2BP1, KAT2A, KDM4B, KDM5C, KHNYN, KHSRP, KIFC2, KLC2, KLF16,
KLHL17, KMT2B, KMT2D, LDB1, LEMD2, LENG8, LMF2, LRCH4, LRRC45, LZTS2, MAN2A2, MAN2C1, MAP2K2, MAPK8IP3, MAPKAPK2, MARK2, MAZ, MBD6, MCM3AP, MED12, MED15, MED25, MEN1, MICAL1, MINK1,
MLLT6, MOGS, MTA1, MXD4, MYBBP1A, MYO9B, NACC1, NCOR2, NDOR1, NELFB, NEURL4, NOP53, NOP9, NUCB1, NUMA1, NUP210, OGFR, PBX2, PCNX3, PFKL, PGGHG, PI4KA, PIEZO1, PITPNM1, PKD1,
PKD1P1, PKN1, PLCG1, PLEKHM2, PNPLA6, POLR2A, POLRMT, POM121, PPP1R12C, PPP1R9B, PPP6R1, PPP6R2, PRKCSH, PRPF19, PRPF8, PRR12, PRR14, PRRC2A, PRRC2B, PSMD3, PTBP1, PTOV1, PTPN23, RAB35, RABL6,
RALGDS, RAVER1, RECQL4, REPIN1, REXO1, RHOT2, RNF40, RNF44, RP11-1212A22.1, RP11-958N24.1, RPL23AP42, RUSF1, SAFB, SAFB2, SART1, SBF1, SBNO2, SCAF1, SCAP, SCRIB, SCYL1, SDF4, SEC16A, SENP3, SEPTIN9,
SETD1A, SF1, SF3A2, SGSM2, SH2B1, SH3BP5L, SH3GLB2, SIN3B, SKI, SKIC2, SMARCD1, SMG5, SNAPC4, SRCAP, SREBF2, SRRM2, SRRT, STK11, STRN4, SUN2, SUPT5H, SUPT6H, SYMPK, SYNGAP1, TAF15,
TAF1C, TAF6, TAOK2, TBC1D9B, TELO2, TEPSIN, TLE5, TMEM259, TMEM94, TNK2, TOP3B, TPCN1, TRABD, TRAF7, TRAPPC10, TRIM28, TSC2, TSC22D4, TUBGCP6, TYK2, U2AF2, UBALD1, UBR4, UBTF, ULK1,
UPF1, USF2, USP19, WASH2P, WASH5P, WASH6P, WASH7P, WDR6, WDR81, WDTC1, WIZ, XAB2, ZBTB12, ZC3H7B, ZDHHC8, ZMIZ2, ZNF316, ZNF512B, ZNF598, ZNF646, ZNF768, ZNF777, ZNF865, ZSWIM8

Gene list: AKAP8L human tf ARCHS4 coexpression
